Organism: Homo sapiens
Source: Enrichr library Rummagene transcription factors
Set type: gene sets mined from supplementary tables of open-access papers
Resource: https://rummagene.com/

Genes (38):
- METTL18 (methyltransferase 18, RPL3 N3(tau)-histidine)
- METTL2B (methyltransferase 2B, tRNA N3-cytidine)
- METTL24 (methyltransferase like 24)
- METTL25 (methyltransferase like 25)
- METTL14 (methyltransferase 14, N6-adenosine-methyltransferase non-catalytic subunit)
- METTL15 (methyltransferase 15, mitochondrial 12S rRNA N4-cytidine)
- EEF1AKMT2 (EEF1A lysine methyltransferase 2)
- MET (MET proto-oncogene, receptor tyrosine kinase)
- METTL9 (methyltransferase 9, His-X-His N1(pi)-histidine)
- EEF1AKMT3 (EEF1A lysine methyltransferase 3)
- ETFBKMT (electron transfer flavoprotein subunit beta lysine methyltransferase)
- METTL4 (methyltransferase 4, N6-adenosine)
- MEX3A (mex-3 RNA binding family member A)
- METTL21C (methyltransferase 21C, AARS1 lysine)
- MEX3C (mex-3 RNA binding family member C)
- MEX3B (mex-3 RNA binding family member B)
- MEX3D (mex-3 RNA binding family member D)
- MEST (mesoderm specific transcript)
- METTL3 (methyltransferase 3, N6-adenosine-methyltransferase complex catalytic subunit)
- METAP1D (methionyl aminopeptidase type 1D, mitochondrial)
- METAP2 (methionyl aminopeptidase 2)
- NTMT2 (N-terminal Xaa-Pro-Lys N-methyltransferase 2)
- METTL16 (methyltransferase 16, RNA N6-adenosine)
- VCPKMT (valosin containing protein lysine methyltransferase)
- METAP1 (methionyl aminopeptidase 1)
- METTL21A (methyltransferase 21A, HSPA lysine)
- METTL8 (methyltransferase 8, tRNA N3-cytidine)
- METTL22 (methyltransferase 22, Kin17 lysine)
- METTL17 (methyltransferase like 17)
- METTL15P1 (methyltransferase like 15 pseudogene 1)
- METTL6 (methyltransferase 6, tRNA N3-cytidine)
- METRN (meteorin, glial cell differentiation regulator)
- METTL13 (methyltransferase 13, eEF1A N-terminus and K55)
- METTL1 (methyltransferase 1, tRNA methylguanosine)
- METTL5 (methyltransferase 5, N6-adenosine)
- METRNL (meteorin like, glial cell differentiation regulator)
- METTL23 (methyltransferase 23, arginine)
- METTL2A (methyltransferase 2A, tRNA N3-cytidine)

Gene set: PMC10247733-41408 2023 863 MOESM2 ESM.pdf-288-MESP2 MESP2
Study: PMC10247733
